Organism: Homo sapiens
Source: Harmonizome dataset GO Molecular Function Annotations
Set type: molecular function
Association: gene-molecular function associations from curated gene annotations
Measurement: association by literature curation

Genes (9):
- HCFC1 (host cell factor C1)
- KANSL1 (KAT8 regulatory NSL complex subunit 1)
- KANSL2 (KAT8 regulatory NSL complex subunit 2)
- KANSL3 (KAT8 regulatory NSL complex subunit 3)
- KAT8 (lysine acetyltransferase 8)
- MCRS1 (microspherule protein 1)
- OGT (O-linked N-acetylglucosamine (GlcNAc) transferase)
- PHF20 (PHD finger protein 20)
- WDR5 (WD repeat domain 5)

Set: histone acetyltransferase activity (h4-k8 specific)
Catalysis of the reaction: acetyl-CoA + histone H4 L-lysine (position 8) = CoA + histone H4 N6-acetyl-L-lysine (position 8). (Gene Ontology, GO_0043996)
Link: http://amigo.geneontology.org/amigo/term/GO:0043996
